Organism: Mus musculus
Source: Gene Ontology annotations
Aspect: biological process
Evidence codes: IBA biological aspect of ancestor; IDA direct assay; IEA electronic annotation; IMP mutant phenotype; ISO sequence orthology

Genes annotated directly (2):
- Bco2 (beta-carotene oxygenase 2): involved in, IDA PMID:11278918; IDA (has output 10'-apo-beta-carotenal) PMID:21106934; IBA; IEA; 1 more
- Bco1 (beta-carotene oxygenase 1): involved in, IDA PMID:11092891; IMP PMID:15951442; IBA; IEA; 1 more

GO term: carotene catabolic process
The chemical reactions and pathways resulting in the breakdown of carotenes, hydrocarbon carotenoids.
Identifier: GO:0016121
Synonyms: carotene breakdown; carotene catabolism; carotene degradation
Parent terms: is a carotene metabolic process; is a terpene catabolic process
Child terms with annotated genes: lycopene catabolic process (1)
